Organism: Danio rerio
Source: FishEnrichr library GO Biological Process GeneRIF
Set type: genes linked to the term through PubMed papers that mention both

Genes (13):
opn4.1 mstnb per1b mmp13a.1 utp25 mmp2 nr3c1 cry1b tp53 opn4a mmp9 mstna mapk8b

Gene set: response to dexamethasone (GO:0071548)
